Organism: Homo sapiens
Source: Enrichr library DSigDB
Set type: genes related to a drug: targets, kinase assay hits, perturbation signatures and literature links
Resource: http://tanlab.ucdenver.edu/DSigDB/DSigDBv1.0/

Genes (18):
- MAPK9 (mitogen-activated protein kinase 9)
- TNF (tumor necrosis factor)
- CTDSP1 (CTD small phosphatase 1)
- APBA1 (amyloid beta precursor protein binding family A member 1)
- IL6 (interleukin 6)
- MAPK8 (mitogen-activated protein kinase 8)
- ICAM1 (intercellular adhesion molecule 1)
- MMP9 (matrix metallopeptidase 9)
- GRK2 (G protein-coupled receptor kinase 2)
- VCAM1 (vascular cell adhesion molecule 1)
- PTGS2 (prostaglandin-endoperoxide synthase 2)
- IL1B (interleukin 1 beta)
- CACNA1B (calcium voltage-gated channel subunit alpha1 B)
- CXCL8 (C-X-C motif chemokine ligand 8)
- BAZ2B (bromodomain adjacent to zinc finger domain 2B)
- TRADD (TNFRSF1A associated via death domain)
- TNFRSF25 (TNF receptor superfamily member 25)
- HPSE (heparanase)

Set: hesperidin CTD 00006087
